GATAD1 (GATA zinc finger domain containing 1) (part 1 of 5)
Homo sapiens, GTRD 20.06

Method: at least one ChIP-seq meta-cluster of the factor in the promoter, -1000 to +100 bp from the transcription start site

Bound genes (12403):
PSMA4, MBD2, NAE1, SERTAD1, ADSL, H2BC7, ENSG00000124224, ZSWIM6, CWC27, ATP5ME, UTP18, AL133396.2, EBLN3P, GMEB2, TRADD, MRPL34, BDH2, ACIN1, AC005540.1, ENSG00000279859, DDR1, INPP5A, CDV3, RFT1, EIF3G,
ASTE1, RAD17, RPP25L, H4C1, TMEM268, CPT2, WRNIP1, MRTFA, SUGT1P3, UROS, ENKUR, ENSG00000246898, ALG2, ZBED11, CYP20A1, CIMIP2B, ENSG00000263620, MAP2K4, KLHL9, SMAD6, FANK1, AC245140.2, WHRN, PPP1R13B-DT, CLPP,
AMN1, UFM1, RNA5SP60, SLTM, ENSG00000259080, NME7, CMBL, SNHG1, COX7A2L, STK16, ATG101, ENSG00000271855, DNAAF11, SNORA17B, RBMX2, CRYZ, PDF, SOX9, SETD6, PER1, ENSG00000272277, MSRA, SCFD1, TPRA1, KDM4B,
PICK1, AL139035.1, ERBB2, LOC105370532, ZFAND6, ENSG00000258591, ZNF701, LOC100507053, PANK1-AS1, DPAGT1, POLR3F, ENSG00000226964, MCEE, AC005229.4, STPG2, NUP188, AGAP1, GATAD2B, ITPA, CCDC144A, NDOR1, METTL18, ABCC3, MYRF, PARL,
NR1D2, PDE3A, FNIP2, PDPR, TMEM263-DT, ISLR2, TAPT1, GEMIN8, MORN4, ARRDC2, ENSG00000280916, ZNF511, UBE3A, WFDC21P, VRK3, YIPF3, ENSG00000182621, SEMA7A, AC092120.1, APTR, USP5, PAXBP1-AS1, AC211476.2, ZNF593, CENPS,
TSLIG1, OXSM, MIR4421, VPS52, FOXP4-AS1, LNX2, ISG20, CSKMT, RCC1, CAP1P2, DYNC2I2, SHPK, FAM133B, ENSG00000269533, CWF19L2, CDIN1, ENSG00000227398, MKKS, BRK1, ENSG00000283352, TACC2, GSTO1, DNAJC14, FGD6, TPRN,
AL160313.1, UBTF, LOC107984643, HPF1, SARDH, ENSG00000234476, ENSG00000283208, C9orf43, METTL17, CPEB4, PIGT, ENSG00000259130, FDXR, NUDCD1, RAB5B, EMILIN2, AZIN1, NENF, PELI1, PYROXD2, TMED1, VPS29, NPHP1, AC011445.2, ENSG00000233203,
GPC6, LYSMD1, HNRNPH1, TFG, ENSG00000279930, SEPSECS, MMUT, KRT7, MBD4, ASPHD1, SHLD3, ENSG00000277602, TAF5L, SPC24, RELA, HNRNPA2B1, MIR4258, ENSG00000230647, AC025048.1, ICMT-DT, RNU5E-4P, TMEM35B, STARD3, C1orf52, ENSG00000215483,
PAOX, C5orf15, SNORA74C-1, ITGAE, MGAT1, SARS1, LOC124907725, ENSG00000271853, CENPE, PRR15, MSL3, PRXL2C, ALG10, CYP24A1, LNCATV, LINC01623, HPN, PGAP2, ARFRP1, PET117, RFC3, DYNLRB2, PABIR1, SNORC, DKC1,
GIN1, ITPRIPL2, ITK, ZNF225-AS1, CCDC97, DKKL1, ENSG00000267552, COG3, ABRAXAS1, WSB1, ENSG00000256632, UTP20, ENSG00000267059, ENSG00000228327, CTDSP1, PLEC, LUC7L3, TRMT112, COQ9, CRYZL2P, SPIN1, ENSG00000279450, EME2, NME1, PCNX4,
TSC22D4, MCM3AP-AS1, AC008738.1, AL033528.2, CKAP5, AC093512.1, DNAAF8, TIMM9, AC131235.3, CLDN14, MTFR1, POLR2C, MIR4664, ENSG00000267173, PRDM15, MRPS33, TMEM11-DT, SLC1A5, POLR2J4, NUDCD2, CSNK1G2, CIC, ZNF511-PRAP1, PRPF18, SEC23B,
RPAP3, TSACC, DDX11L5, E2F8, TMT1A, USE1, BTG1, NUB1, CKLF, UBE2G2, ATF3, METTL15, NCBP1, VWA8, AP1B1, IQCN, P4HB, AC005614.1, CS, DHDDS, EMG1-1, AL109976.1, AC025442.1, ZFAND2B, RRP1B,
LARP1, ENDOG, SH3RF2, CRLS1, LDAH, ST3GAL5, AC008443.4, CALD1, ENSG00000277782, CEP15, ASGR2, S100A2, TMEM234, PSMD6, ZNF552, HNRNPUL1, PIGK, ENSG00000227038, MYLK3, PIEZO1, BRCA1, ABHD18, TTC28, ABHD11, MIR4453HG,
AC011481.1, ACSS2, MOCS3, PPM1L, KCTD20, H1-4, ENSG00000274114, ODF2, CBL, RAB4B, CARS1, ENSG00000279865, LINC01271, APOC3, ACAD11, RINL, MAP4K4, CMC4, AP3S2, LENG8, KHDRBS1, RPS15, ENSG00000271991, TRA2A, TTC23,
BCR, LOC124900554, ZNF692-DT, BBOX1, LOC124900193, TMEM237, POLA2, SLC44A3-AS1, ZNF483, EFHB, CNKSR1, ENSG00000260404, GAR1-DT, TMCC1, ATP2C1, ENSG00000261202, MIR3912, CMAHP, SNORD54, NFATC2IP, DOP1B, SUGP2, NDUFS3, OXA1L-DT, ENSG00000255439,
MIR153-1, SDCBP2, LINC01970, DUSP11, RNF19B, N4BP1, ENSG00000206828, LETM1, MEOX1, AC010327.5, ENSG00000272476, EDC4, GARRE1, CASTOR1, TIMM44, MRPS34, LTBP3, MOV10L1, PPM1B, UQCRC2, MRPL37, AL133410.1, TRUB1, NIPA2, ANKMY2,
ADIPOR1, DCP1B, LGR4, LINC02518, AC020656.1, DGLUCY, GPN3, SKP1, ACSF2, MTBP, TMEM267, SELENOH, VPS33B, CENPL, SLC2A8, RNU6-745P, TMEM161B, DNAAF3, LONRF1, CDC23, C11orf65, IRF5, VPS45, MIR7155, MIR181A2HG,
IZUMO4, CD300LG, DPH5, DDX21, PHIP, LPCAT3, PROX1-AS1, ATP2B4, VIM, PAFAH1B2, AP1G1, ENSG00000275395, FDXACB1, SEC22B, IQCB1, GGCT, SMYD4, CNST, ABCC2, NDUFS1, NUFIP2, H4C12, DYNLL1, PHF19, ENSG00000260338,
RHOB, ZNF737, AC034213.1, ENSG00000240050, ERICH6, NSUN4, STX6, STAM, RNPS1, STAM-DT, ACER2, ARRB1, DIS3, DCAF12, AC145207.7, ZWINT, RAB30, VPS13B, LAMTOR3, CENPX, N4BP2L2, SRSF8, SNORD101, RNF208, RNF38,
WASHC2A, GTF2F2, LINC00355, NDUFC1, ENSG00000236514, LITATS1, COX10, ENSG00000227543, DXO, CNOT10, NAB2, WASHC2C, SNORA26, MAP2, NEMF, IKZF2, RAD54B, C9orf163, TET1, ATF7IP2, MIRLET7IHG, MBLAC2, ATP6V1C1, BCLAF1, EXOC3L4,
ZBTB7B, SPAG4, LINC01074, RRP9, CLMN, ENSG00000280277, DSG2, MATK, TKFC, PHF20, FITM1, MIR193B, CD151, GLUD1, SLC25A36, LMAN1L, HERC5, LINC02593, TXNL1, RANBP2, PKP4, CC2D1A, ZNF227, RNASEK, ENSG00000268870,
HPS3, MED16, UBIAD1, RNF149, PGAM5, RNU6-1106P, GLI1, LOC124900430, MICU1, IBTK, ENSG00000262481, EIF3J, PNKD, BET1, ZFP36L1, DNAJC25, LURAP1L, COMMD7, ATP6V0E1, FKBP2, DCP1A, ZNF611, PRKAB2, FOXJ3, PHLDB3,
TMEM231, ITGA5, PRO1804, DDX39B-AS1, ISCU, RPS10, LAMTOR5-AS1, ACOT9, PI3, ST6GALNAC4, GRK2, Telomerase-vert, LEF1, AC006213.2, GLA, UBE2L3, ENSG00000197912, CHRNA4, SEPTIN11, DNAJB2, PARS2, CDC5L, CDC123, ARID4A, PDE11A,
MDM4, AFF4, TCEANC2, HCG9, WWP2, PGRMC2, RNU4-2, GCA, ANP32E, AC007029.1, CA8, BMF, AL138831.2, JUND, C2orf15, CUL3, ENSG00000225513, MYL11, PRPSAP1, ENSG00000245958, ENSG00000223473, HOMER1, GUCD1, RNY4, INSIG1,
PHLDB2, PRKAG1, NUP62, DDIAS, NR4A2, TNFRSF10B, ENSG00000213946, AL122125.1, ZSCAN9, ZSCAN16-AS1, MRPL22, COMMD9, PCNT, ENSG00000267140, RNU6-9, RAB32, RBM25, AC118755.2, ZSCAN12, COMMD2, SLC30A5, CSRP1-AS1, ENSG00000226580, MLEC, IMMP1L,
DIS3L-AS1, PRC1, ENSG00000196295, LINC01409, R3HCC1, ENSG00000258881, KCNK1, ENSG00000275674, PLPBP, LEMD3, MIMS1, CLCN7, ENSG00000267001, HSD17B7, PPT2-EGFL8, LSM6, MPV17, CD63, KCNQ1OT1, SLC31A2, ENSG00000253852, TCEA2, ENSG00000220347, ZC3H12A, ENSG00000258653,
DHX40, TEPSIN, AL121790.2, ENSG00000251604, CAP1, SP3, ZBTB9, ACKR2, AC053503.5, NDUFAF3, LARP4, FO704657.1, DHX32, TTLL13, MROH8, TJAP1, IMPDH2, CCNB2, IQSEC1, APTX, ZNF773, THPO, AL109811.4, ZNF266, AKAP1,
EFCAB11, MANBAL, DNAAF4-CCPG1, RPLP1, ZNF329, RAB27A, GOLGA7B-DT, RAP1B, NUP205, ACBD3, MTOR, TBCCD1, FCHSD2, SLC22A31, GAL3ST1, STK25, C19orf73, GATAD1, RAD51-AS1, ARF4, NLN, RNF114, SAMD4B, SDCCAG8, AC108751.4,
ZNF217, EP300, TRIM5, DSTN, SAP18, TMEM109-DT, AL354707.1, SAC3D1, ENSG00000279488, SP7, RBM7, SUV39H1, NUDT5, PHF13, FAM86C1P, PLAA, SLC71A3P, PRKAB1, POLR3E, ENSG00000238290, IGLV6-57, PUS7L, FKBP3, TARS3, NDUFB7,
AC017100.1, CDIPTOSP, DDX11, ITGB1, SNORA78, MVD, MTHFD1, AC073842.2, WWC2, PUM3, C1RL-AS1, CDK17, ZNF100, ENSG00000258539, YIF1B, FAM107B, GABARAPL2, CETN3-AS1, SLC38A4-AS1, PLD3, TRMO, NCBP2AS2, SUGT1P1, NICOL1, ZNF507,
RPL35AP17, MND1, STX7, DENND4B, RPIA, PTPN14, EIF1, RPS20P28, CCDC12, AGRN, RGS5, CHRNB1, ZNF491, RNU6-1, ENSG00000264300, AKAP19, AC011374.1, POFUT1, ZNHIT6, NRP1, RPLP2, LINC01589, RAB3C, HJURP, ZNF528,
DAB2IP, KLHL28, PITHD1, SH3BP5L, PMS1, MRPS15, MAPK8IP3, ERN1, GSPT1, ENSG00000273674, GNL3, PPTC7, ENSG00000253633, VSIR, SYCE3, MCM4, B4GALT2, ENSG00000228903, NSUN5, SNX15, AGFG1, CCT6P1, STAG3L3, BORA, CYB5D2,
CYLD, CSPG4, AC110769.2, INPP4A, UGT2A3, BRD7, CCM2, SIRAL2, ATP7B, RDH13, RPL29, UQCRB, COP1, RANGRF, STXBP2, ZNF792, KIF13B, HSPA8, LRATD2, GRM1, LRAT, IRAK1BP1, AHI1, SETD2, ENSG00000271576,
RELT, WIZ, TENM3, JDP2, SPAG16, HIP1R, PGM1, IFFO1, MIR3195, ENSG00000236021, ENSG00000270504, PWP1, LOC101928565, MRPL58, ENSG00000272896, ATP7A, HAUS3, PRRC1, OSTC, RNF121, SCLY, AL360270.3, CD274, SGF29, ZDHHC5,
NDUFAF4, POLR3H, ENSG00000267360, AL355870.1, SBNO2, PRMT5, SORBS1, RASL11A, INO80B-WBP1, SGK1, ATP6V0D1-DT, C21orf58, FGF8, A2M, ENSG00000244619, VPS33B-DT, UBE2M, TIGD4, RAPGEF4, CHD3, AFF1, ANKRD65, FBXO22, ERGIC2, TBC1D24,
TMEM52B, AC008572.1, SNF8, CCDC30, EXOC6B, ST7-AS1, CYP4V2, B2M, VPS26A, ENSG00000279663, DZANK1, ALG1L9P, VAMP1, LETMD1, CCDC7, AC021594.2, FCHO2, ZNF524, SEZ6, EIF4B, ASGR1, DDX17, ADGRF3, ZNF23, SLC5A10,
NSMCE2, CNN3, KIF3C, CITED2, MYH10, SKIC2, TRAV40, FKBPL, LLPH-DT, ACAD9, NUP35, LTO1, RPS2P46, AL353708.3, UBE4B, EIF4A2, ENSG00000258311, ENSG00000227036, RNA5SP155, AC120498.9, AC005523.1, RNU2-2, NDUFAB1, NEAT1, APEX2,
ENSG00000271538, ENSG00000239969, UBN1, PPP2R5C, ILKAP, CLPTM1, SMG5, ZMYM3, LLGL2, GDAP1, FOXP4, HCCS, PRMT9, SLC37A3, ENSG00000268889, JPT1, CYCS, APOM, ANO6, MAST1, CD68, HSF1, AC020978.4, SLC25A45, TRIM50,
JAK2, RAD51C, IL17RB, AHNAK2, POLR3K, TTI1, PHLDB1, SNHG19, LAMB3, LINC01194, XRCC4, ENSG00000269859, KDSR, ZNF319, ENSG00000141979, FMC1, GRIPAP1, SMARCD1, OST4, ASCC2, ENSG00000262001, RPL34-DT, GRAMD2B, SNRPC, KLHL36,
CATSPERD, MIX23, MRPL54, NAA25, YY1, PTPN23, ENSG00000272525, FBXO5, MCCC1, CYB5D1, HNRNPUL2, ZNF383, PAPOLG, ENSG00000272822, TUBE1, STARD9, CAPG, RPL18, SH3TC1, KIAA1586, RPH3AL, EP400P1, DDX46, TPM1, TSC1,
DCLRE1C, ABCB8, ANKRD42, RRBP1, FZD9, RGMB-AS1, FLAD1, OGFR, ANKZF1, TRDMT1, C1orf50, CD70, PRR3, PLEKHJ1, ZSCAN29, TMEM87A, TBC1D8-AS1, SPART-AS1, ENSG00000251079, PLPP3, CNPY2, AC126763.1, TOP3B, BORCS7, RASGRF1,
ENSG00000124593, TUT1, PPAT, ENSG00000279212, PLXDC1, SNX13, UBA6, TOPBP1, LINC00869, RPAIN, THAP1, WDR89, TAF1D, KMT2D, MRPS18A, SYS1, ANO8, SOCS4, ELAC1, ADSS2, URGCP, ABTB3, UGGT2, LSS, LHX6,
ENSG00000256407, LINC00662, AHSG, NAGPA-AS1, PPP1CB, USP14, PLK4, MIR152, PIAS1, WDR90, CTSB, TUBB3, MIR762HG, ZBTB35, RPL9, SNHG5, HPS4, LINC01275, NQO2-AS1, MYEF2, RFK, TEFM, AC012506.2, PPM1K-DT, ENSG00000282840,
RPS6KB1, TMEM183A, USP4, SDCBP2-AS1, TM2D3, ENSG00000253618, SP1, RASSF7, AC090912.1, RN7SKP92, SNRNP27, ENSG00000224505, ENSG00000239569, ENSG00000214439, PCIF1, WDR43, SOD1, C2orf42, AC008686.1, THAP3, LINC01276, RPL18A, RNU6-92P, ENSG00000280778, GNB1-DT,
ENSG00000253172, ENSG00000251357, RETREG3, ZNF565, ATF4, ENSG00000231531, AC114803.1, ARMCX6, AL139286.2, ENSG00000227492, SNRNP40, HEATR5A, STT3A-AS1, EIF3E, TRAPPC2, AFG3L2, ATP6V1G1, PHAF1, SNRPA, NFE2L1-DT, DDAH1, ADAMTSL2, GID8, RAB35-AS1, DLEU2,
TMEM38A, KCTD2, BACC1, DRG2, NUCB1, PPP1R37, STAT6, PLPP5, FBXO32, BABAM2, CST5, ARID5A, PDCD10, ENSG00000256950, WWTR1-AS1, FAU, URI1, CDC50A, IARS2, ALDH16A1, MED1, UBE2Z, TRAPPC11, CABP1, BRCA2,
NR2F1, ENSG00000255234, UFD1, ENSG00000245552, TAP2, CHRAC1, PDHX, ZNF510, SCAT8, PLCXD1, AL138762.1, ENSG00000250644, SERPINA11, ENSG00000279753, ENSG00000255921, UBQLN1, ENSG00000255073, ABHD13, AKAP9, AC008750.5, IPPK, GOLGA4, DYNLT2, ZNF830, AGXT,
SUGT1-DT, ENSG00000256028, DCAF1, ZNG1A, RAD52, MYL6B-AS1, ZFR, CAGE1, G3BP1, ADAT1, COX7A2, ILF3, LOC105372705, ABR, ZNF283, AL008635.1, ABHD10, TNFAIP8, OFD1, RBM15, TXLNGY, AC026202.3, AC010504.1, MED8, DNAJC7,
AC013546.1, DPH2, C11orf68, IER5L, PHF6, CAVIN3, TMBIM7P, TAX1BP1-AS1, NEK11, UBR7, PPP2R5B, SLC11A1, LINC00652, MALT1, ZNF280D, STXBP4, SNORD104, PATL2, PANK2, STOML1, HSPB6, CHCHD2, MTA1, SP2, ZNF620,
ENSG00000267282, AKR1C2, TRMT13, FAM193B, ZNF212, PMPCB, SPATA7, FTL, PABIR2, ZNF460-AS1, PET100, FAM8A1, AC021549.1, RNU5E-6P, ENSG00000245468, ATIC, ABCG2, FGFR4, MBL1P, GVQW3, SLC25A19, RNU6-678P, FASTKD3, TBC1D10B, ONECUT1,
ENSG00000278953, LAMP3, AC022182.1, GSN, NAA16, SKA2, ENSG00000169093, MKLN1-AS, CA13, CCDC32, GPX4, MRPS16, ARHGAP1, TUBGCP2, TCERG1, RASSF3-AS1, ENSG00000230310, EDC3, TERF1, LINC00339, PITPNM1, TOM1L1, FCHO1, RLIG1, NKTR,
IFT172, HUS1, MYOF, USP38-DT, CACTIN, POLR2K, PEX12, LONP1, ARL4D, METTL16, GLDC, ZNF268, ZER1, ACADM, ENSG00000232065, ZNF443, ITCH, LRRCC1, BRPF1, MRPL20, TMEM170B, SEC62, CALB1, RNVU1-7, PIK3R2,
MTA3, DNAJC27-AS1, ABHD8, AP001107.5, CCNH, ENSG00000250299, ZYG11A, SF3B1, SMG1P1, SRP54, MMS22L, MGC16275, CAAP1, HMCES, EIF3D, RALGAPA1P1, BCL2L2-PABPN1, DMTF1, RHOJ, ANKRD50, NBPF1, ENSG00000273432, GPRC5C, ELP4, AL133215.1,
PSEN1, LOC105372480, ENSG00000236816, TLNRD1, ARFGAP1, PTGES3L, ENSG00000256377, HERC2P2, DHRS2, TMEM201, ZNF280C, ELMOD3, DDX3Y, LINC00528, ARL6IP6, NUFIP1, FASTKD4, RWDD1, AC135279.4, CEP70, ANO7, BIRC6, AFG2B, MIR3190, AL355472.2,
COX4I1, RALGDS, SENP8, ABITRAM, ENSG00000237879, CARM1, ZBTB43, SPICE1, SYP, MXI1, LOC388282, ECSIT, MIR4482, HSPA1B, SERGEF, FOXQ1, FAM114A1, CREBBP, FARS2, TMPO, ENSG00000271200, SRGAP1, TCF3, EEA1, FAM157A,
TPK1, Y_RNA, CSTPP1, SSR3, MRPL16, TAS1R1, LINC02015, PXK, GALNS, SPDL1, ZC3H15, CDK11A, TAPT1-AS1, KCTD3, ARF5, PQBP1, RBM19, ATP5F1B, ENSG00000203761, AC068473.5, MAP3K4, ABCA2, ENSG00000246982, STK11IP, SLC49A4,
LYSMD3, CFAP126, ANKRD54, NEPRO-AS1, AC114488.3, AMZ1, ZNF81, WDR48, CYB5B, TMEM106C, RASSF1-AS1, ZNF558, CORO7, TMEM222, MTX1, HBZP1, CTH, ITGAV, LCORL, HCG18, EDRF1-DT, CLBA1, PHKG2, LOC124900414, TMEM33,
LOC101929566, PPP4C, ENSG00000233797, TOMM70, METAP1D, AC090360.1, SNHG20, BPIFB2, SH3GL1, BMP2K-DT, AC016405.2, DHRS11, MDN1, TPP2, TMEM256, ENSG00000282988, THAP10, SPC25, OSBPL3, C1QTNF6, MEMO1, RNF31, GNAI3, UBL7, LINC01132,
ZNF219, NDUFB9, ENSG00000246263, SIRT6, H2BC26, PACRGL, TLK2, SLC22A11, MYO1E, RIPK4, ZMPSTE24, CEP57, F8, SYNM, SDK2, NACC1, LARS1, ECT2, MDH1B, SF3B3, ZNF764, PLEKHA8, SCD, CLK4, B4GALT4,
ZNF274, COPS2, MED13L, CDYL-AS1, PTPRS, AGO2, RPRD2, POLR3GL, ENSG00000250629, PDRG1, KRABD2, SPINT2, SH3KBP1, AC018653.1, GPX8, IFT122, RBM12B-DT, NEMP1, RESF1, RANBP1, PRKAR2A-AS1, OPA1, SP140L, ARL8B, RBM33,
GCC2, AC023509.3, CIAPIN1, TRIR, RNU6ATAC, TYW3, ZNF57, SLC25A51, CHMP2A, AC243571.2, VHL, GTF3C3, USP11, ENSG00000279840, DDB1, KANSL1, RPL6, PDE6D, ENSG00000251675, SOX2-OT, ARID4B, TBK1, ARRDC3, LOC100419318, COPA,
PRPF40A, KATNIP, RPL7A, USP2-AS1, DIO2, DPH1, RPL36A-HNRNPH2, ENSG00000159216, QRICH1, USP31, PECR, INO80, CIAO2A, CDK4, RIF1, SLC35B4, NEIL1, ABCC6, ZNF688, ZBED8, HIKESHI, CUL9, SDHAP2, RPL28, GSR,
AC008543.5, TMEM121, MFN2, ENSG00000279584, LRFN3, PDCD7, SMAP1, ST7-OT4, NCOA4, STAU1, ZNF892, ING4, ZNF304, ENSG00000259867, FOXA1, PTPRA, LOC124900275, ZNF747-DT, RIMOC1, SGSM3, LMAN2L, GPKOW, WDR12, JADE3, ARRDC4,
ADPRM, ACOT13, NECAP2, CAP2, BMS1P4, LINC01089, ALAS1, MRPL52, THOC5, ZNF692, AC245052.1, RDH10, NPTX1, FAM131A, NHLRC1, LOC105371083, MAGOH, PNRC2, NOL10, LINC02018, ATAD2B, XPNPEP1, ENSG00000255182, MECOM, ZNF480,
PCSK9, ENSG00000232725, SORT1, AC015967.1, ENSG00000272081, SLC2A9, TCAIM, RDH11, ENSG00000272853, AC129492.2, CCDC106, GSTM4, FIBP, GLTC1, MFSD8, ZNF768, TRAPPC1, MAP4K2, MORN5, ENSG00000186448, REV1, MRPS30-DT, LINC01635, ZNF655, ATP8B1-AS1,
ZNF425, DNAJC10, MCMDC2, ENSG00000280426, AC002310.2, AHI1-DT, ENSG00000265758, C16orf46, ENSG00000262099, RELL2, COQ10B, ENSG00000283156, C12orf60, CCAR1, HELLS, AC010336.2, SERPINB6, SRRT, AP001107.3, SLC52A2, COQ4, ANKRD31, GOT1, KAZALD1, KIAA0232,
ENSG00000170089, APLF, TMED3, SNRK, CALM3, MTERF4, EXD3, DEPDC4, LOC124901405, AC016773.1, MYG1, ANXA2R, TXNRD1, MDH2, AASDH, GREB1, PLEKHA1, MLF1-DT, RBBP6, ENSG00000247199, PLPP1, PCSK6-AS1, GGA1, ENSG00000255968, SRP14,
TYMS, PRPF8, PYCR1, ZNF594, ENSG00000280893, NICN1, MLH3, MED26, ENSG00000231294, UBA3, ZNF555, RMND1, CADM2, FLVCR1-DT, LINC01962, CDH24, KLF13, MON1B, MAGED1, MOSMO, OAZ1, ABHD3, CBX5, TIMM29, NOMO2,
HBS1L, ZRANB3, ENSG00000274922, B4GAT1-DT, SNORD95, LINC01359, SCRIB, PRKACB, ISCA1, CEP162, ENSG00000226944, CROCCP2, CENPI, ZNF749, ATP6V0B, FAAP24, ERP29, LOC102724159, PRMT2, MKS1, BFAR, MDFIC, AC103724.3, ZNF160, RMND5B,
FBXO10, SF3A2, COLEC11, RNF141, CAMTA1, ABCA7, AC015802.4, ENSG00000283189, BPNT1, CPSF7, LOC101927702, C11orf58, Z99572.1, ENSG00000272502, BICRA-AS2, MRPL51, ENSG00000260702, BMS1P4-AGAP5, AC092807.3, ENSG00000225975, ENSG00000249650, SUGT1P4-STRA6LP-CCDC180, TMEM185A, PTRH2, MEA1,
DNAH7, LINC01399, MYADM, CST9, RABEP2, LMAN2, ZNF354A, CFAP57, LINC02724, SCAF1, CHKB, OTUD5, DCTN6, C12orf57, CTC1, ATP13A3, NFE2L1, LINC00574, ENSG00000237298, ZBED8L, FNTB, TFE3, LRP3, COXFA4, RNGTT,
COG8, DROSHA, AC008764.6, EBF4, AUNIP, LCN15, SPG21, AP1M1, PGBD5, SCYL2, ZNF300, AC009269.5, ZBTB1, EXOC2, ENSG00000220804, TSSK4, SRP9, RPL21P43, ENSG00000254554, ENSG00000237601, PSMD8, GRIFIN, IK, CDKAL1, HIST1H3B,
USP16, SUCLA2, MAD2L1, ABCC10, SNRPA1, AC005288.1, ENSG00000249679, AC007780.1, EFCAB14, H2AC7, ZBTB11, KDM3B, PIMREG, TTC5, JMJD6, ZNF263, CTDP1-DT, RAG1, YPEL3, CHAMP1, LRIG2-DT, PMEL, GRIA2, LYRM2, ENSG00000258168,
AC092119.3, EPS8, RND3, SPSB3, RTBDN, POGZ, EEF1D, SNW1, LOC124900192, ENSG00000170919, SPCS1, MYO9A, LONP2, PNPLA2, PSMG3, FSIP2, HMGA1, SIAE, HIF1A, GOLGA1, PRKCD, STX4, ZNF12, POLDIP3, GOLIM4,
ENSG00000239899, ELAPOR1, CDKN1B, UBXN2B, SNORD25, ENSG00000265342, EIF5B, PTGES2-DT, PYCR3, ENSG00000233825, CYP2E1, ZNF417, NR2F1-AS1, PLPP7, CHIT1, DENND2B, AL442128.2, SNORA21, ANKRD11, NOP58, ENSG00000186854, EXOC8, WDR93, RHOC, ENSG00000272556,
ST3GAL2, HECTD3, CCDC9, TAT-AS1, PRICKLE3, CDK7, FAM24B, ENSG00000281348, DOK6, SENP5, PAPPA, LDB1, TIA1, GNAI1, TSPYL1, OCIAD1, ATP5F1A, MRPL44, LARGE1, ERAL1, KPNB1, GPAT3, ENSG00000256073, LMNA, NRSN2-AS1,
AK1, MIPEP, AC004233.2, ARGLU1, RABL2B, GUSBP11, FLCN, IQUB, ACTR3C, PIWIL2, BOP1, TIPRL, FAM174C, NRG4, PREPL, FOXA2, AC008592.2, TIGD1, ZNF408, HTATSF1, ARF3, GPR158, ZNF205, RNASEH2C, ENSG00000261227,
TXNDC15, SNHG31, ENSG00000228288, ALDH3A1, ENSG00000180071, BRD8, ARPC3, ENSG00000260874, ERLIN1, BARHL1, AKAP10, LOC105376944, EIF2B3, RAB3IL1, UNC45A, MTG1, C1RL, BTBD10, TRAP1, SFXN1, CSRNP1, KIF4A, KLC1, ENGASE, PSMC5,
ELOA, NIT1, SLC25A39, AP001432.1, HM13, LOC105373418, RPUSD4, OXR1, PSMD14-DT, ZIK1, C16orf95, RICTOR, SULT1A1, HROB, CHKA, CNOT8, EDAR, HJV, ENSG00000119812, RNU6-599P, RNF216, ZNF561-AS1, MAGED2, GMPS, BLOC1S1,
BBS9, LINC01431, COQ5, ENSG00000273046, ANKRD49, GPHRA, TEX14BP, PDE7B-AS1, ATG9A, UBOX5, KIF7, BBS1, AL590714.1, TRIM36, AC008115.3, MED24, SRPRB, CBFA2T3, DYRK1A, ENSG00000267144, CRYZL1, NCOR2, POLD1, SAMD15, SEC14L5,
ZNF615, TIMM17A, APOO, ARV1, ZNF790, ZNF24, ENSG00000226819, EBP, MNMIP1, TMEM209, PARD6A, IMP3, BSG, CC2D2B, EDNRA, SAMTOR, ZNF16, H2AX, EIF3K, SRD5A3-AS1, CHTOP, ENSG00000271918, DTX2, PHKB, MANEA-DT,
ERCC6L2, UBAC2, ARL13B, CARD8, ASAH2B, RGS12, USF3, GFI1B, CGN, CCDC28A, TM4SF1, CDK2AP2, UBE3D, ENSG00000231856, STARD7, FHIP1B, PGM2L1, MCMBP, SLC38A1, HMGN1, TUSC2, UQCC2, BCS1L, SSNA1, CNIH2,
ZNF813, RN7SL688P, WDCP, DYNC2H1, NRSN2, SUMO2, TBC1D13, ENSG00000271099, TSSK6, AC133552.5, SEC14L1, NUCB2, LRRC47, TMC6, INTS2, LAS1L, IDH1, FAM86DP, TINCR, TNFRSF1A, IFT46, TVP23C, RPA2, TRIT1, AC145285.3,
ENSG00000272693, AP001160.3, ACTR3, MIR3189, KLHL24, MTERF1, C2orf92, ATPSCKMT, ENSG00000272994, TPST1, PIWIL4, TAB3, C1orf159, ABHD17A, CDC6, REPS1, CCDC51, PNPT1, NEK2, C5orf34, GOLM2, TMEM44, MICAL1, ENSG00000279613, RIPK1,
CD164, SENP7, ZKSCAN8, LINC01780, GTF3C6, BECN1, KMT2B, DYNC1I2, CD163L1, RC3H2, ENSG00000279446, EPN1, NQO1-AS1, NDUFA7, RAP2B, ENSG00000236347, PSME2P3, LRMDA, UBXN11, WDR74, MAHAC, TRIM9, ELOVL2-AS1, DDX24, RNVU1-6,
PGCKA1, TPI1, NUDT13, ANKRD36, DBF4, KDELR1, AC016027.1, ENSG00000214347, TRMU, CHFR, TAF11, H3C10, NSG2, SHROOM1, SLC25A33, ALOX12B, TTC39A, NR2F2, USP38, MIR425, PCAT2, DNAJB6, KIZ, EPS8L1, CTNNB1,
CNBD2, NACC2, CREB3, CLDN1, H2AC15, KCTD18, LOC124900375, ZNHIT1, C5orf24, SNRPF, ZZEF1, UBE2I, LOC124903667, BTBD3, TTC14-DT, RALBP1, ERLIN2, OTULINL, THYN1, POLA1, AKAP17A, APPBP2, RNMT, GEMIN5, AL161640.1,
PLEKHM1, BHLHE40, DVL2, COA6, MAVS, POFUT3, UBE2D3, TBC1D15, MED21, TSLIG3C, KIF23, PARPBP, MYCBP2, LRRC51, LOC124900476, RNU4-41P, NKPD1, MIER3, MIB1, CHSY1, AC020922.4, LIN9, TEX22, GPR160, SLX9,
IQCC, GART, NOP16, LAMC1, DBF4B, LURAP1L-AS1, TSNAX-DT, RTEL1-TNFRSF6B, EBNA1BP2, TMEM39B, WDR44, VOPP1, TIAL1, AGTPBP1, ENSG00000276089, EIF2AK4, ARHGAP11A, RNF181, ZNF134, C11orf98, MRPL20-AS1, ZNF606-AS1, DDOST, NRF1, ENSG00000279988,
AC083843.2, SULT6B1, ZC2HC1C, NOSIP, UFD1-AS1, ENSG00000206120, UBL3, FBXO46, UBE2V1P4, TBC1D31, IDE, CYP39A1, NAMPT-AS1, CAPZA2, WWC1, SNORD60, ASIC1, SCAMP1, ZNF250, BIRC3, ENSG00000188223, DHX35, DCAF11, ENSG00000229931, SLC17A9,
ELK3, VAMP3, TRIM37, AL023803.3, MIR4525, ZNF419, CCDC34, LOC102723305, ATXN7L3B, ZNF547, ZNF232-AS1, ATL2, ENSG00000273155, ZFAT, ENSG00000236527, KCTD21-AS1, BASP1, PIP4K2C, RNA5SP283, NEDD4L, NELFE, KNL1, NOB1, AXIN2, ARID1B,
PCBP1, ALG8, RPS6KA5, PNKP, DPY19L1, DVL3, STN1, POLR2G, PALMD, LINC00957, RBM28, ATP10B, AC079305.3, SGTA, LOC124904890, ANKRA2, ENSG00000225806, RBM5, ENSG00000270316, SNX30, MATN1-AS1, ZBTB42, GEMIN2, TTC19, ENSG00000264545,
ZBED4, CISD1, ENSG00000234494, AC078880.1, AC007991.3, CANX, SNORD28, RPL32, ENSG00000256825, CFL1, VARS1, PRR14L, PIGF, NCOA2, PRXL2B, MAN2C1, ZBTB49, MINDY1, DNAAF4, PCTP, STEEP1, HNRNPL, MIR618, TTC23L, WDR7,
RN7SL621P, DSTYK, SEPTIN7P2, STIM1, VGF, WDR45B, ENSG00000268790, SNORD1C, MAZ, HISLA, TELO2, PSME2, AC092675.2, SNHG8, SPRTN, ZNF48, AC097532.2, AC016738.1, OSBPL8, COL1A1, MIR3124, LIN52, ENSG00000273331, STARD4, ENSG00000269646,
ENSG00000272192, DDX27, PARGP1, S100P, AC022509.4, RAB11FIP5, MPG, RN7SL181P, RAP1GAP, GTF2IP4, TESK1, ENSG00000226864, ASPM, TEAD4, CALM2, ENSG00000273062, AC091965.1, MAP3K3, FOSL2, NUP37, TEX9, NUBP2, POLK, ILK, GDPD1,
AC104506.1, NDUFV1-DT, AGA, NBPF12, ESCO1, UNKL, DSN1, CTR9, TUFM, USP22, PRR7, ZEB1-AS1, RCL1, TMEM14C, NEK5, ZNF850, GCDH, INHBE, GABPB2, USP9X, MTCH2, RPS2P37, THOP1, ACOT7, ENSG00000259238,
IL18R1, DDX11L2, ZFHX2, CPS1, DEF6, AC004895.1, ZNF551, NXPE3, SPATA20, ZNF829, SPHK2, SLC44A4, IGLV1-47, LFNG, LINC01511, PRAME-AS, ENSG00000255292, PCGF3-AS1, B3GALNT2, ENSG00000254699, ZNF585A, MMP11, FBXO15, ENSG00000224043, HMGCS1,
ZCCHC8, ENSG00000247317, ZFX, STK4, LINC03014, SMIM14-DT, MIR4521, PSMC6, H2BC16P, YPEL5, SMTN, BLOC1S6, CYSTM1, COG6, AL158152.2, NFS1, MRPL2, BBS10, ENSG00000270435, ZFPM1, ENSG00000270136, ENSG00000188002, ERCC8, HAUS5, BCDIN3D,
PLCD1, MMADHC-DT, AC007881.3, BAK1, ITGB5, NBR1, NPDC1, SOCS3, GPAA1, SEC11A, RAD23A, BKGD, APC2, ARL17B, KCNB1, LRRC46, ENSG00000270299, CACFD1, FBXL5, NUP54, ZNF264, MIR548AL, WDR5B, ENSG00000260475, SLC66A1,
MGAT2, SNRPD1, TSG101, CIRSR, BOK, AL139099.4, CTNNA1, SLC35F1, MTFR2, RFFL, MIR4638, L3MBTL1, TMEM97, CALR, DLAT, EFR3B, EIF5A2, IER2, FRRS1, CWC15, AL132711.1, MITD1, NADK, AURKB, SYT12,
ENSG00000268784, CCNC, NPIPB2, SPIDR, TSSC4, WDR81, PGRMC1, MAPK11, CENPW, TERC, ARPP19, IFT140, ENSG00000105793, HYCC2, MIEF1, H4C8, ENSG00000262583, UQCR11, NUP160, ENO3, ENSG00000259251, FKBP1A, CHURC1-FNTB, TSR3, ENSG00000230438,
THUMPD3-AS1, SLC35D4, ZNF33A, AKT1S1, ENSG00000165121, CHEK2, ENSG00000278952, ZNF91, ROR1, ENSG00000224086, UROD, ENSG00000256925, ENSG00000231188, SCAND1, ATXN3, TNRC6A, ZFP64, FAM120B, KLF6, MED9, AC134349.1, DTD2, KMT5C, LOC124904695, ENSG00000278400,
RWDD4, FAM20C, FAM162A, DFFA, NCAPH2, ZNF839, AC007405.3, ARMH1, CPD, RPS9, UBE3C, TRIP12, PACSIN3, STK4-DT, ENSG00000250938, AC135048.3, FSD1, MTCP1, EAF2, PLCD3, GFOD3P, ENSG00000272162, SH3BGR, PGAP4, DLST,
TMEM161B-DT, HLCS, TMEM186, MYL12-AS1, ZMYND8, ENSG00000245904, ENSG00000244167, ZNF587, TNS2, SIRT2, LRRC4C, BCRP8, PSMC2, ZCWPW2, ISCA2, ENSG00000228201, SOCS5, IFT74-AS1, PTOV1-AS1, ARL2BP, AC073626.1, CAPNS1, ENSG00000238166, TCF19, EPM2AIP1,
MTRES1, AMPD3, TEX30, SLU7, DNAJC9-AS1, RBFOX2, AC078883.2, CDKN2A, MIR933, TOMM22, ENSG00000280160, GCC1, ZNF337, CCNY, PPP6R1, CLPB, RPL8, PITX1, SCGN, AC005280.1, CHAF1A, BRD4, ENSG00000280987, USP3-AS1, TAF6L,
ENSG00000260213, ENSG00000223768, DUSP23, LOC101927344, ARID3B, CHMP4B, THUMPD1, CATSPER1, EID1, SLC60A2, APEH, FANCE, SLC38A10, PBK, ZNF490, POLR2J3-UPK3BL2, ANAPC16, KLHL18, QDPR, CHMP1B, ZNF234, HIVEP1, MTF2, ENSG00000253217, FAAP20,
SUPT3H, NCSTN, ZNF670-ZNF695, UBP1, DRC2, SERINC5, AC110285.5, WBP1, GBA1LP, HEXA, SLC34A1, ENSG00000223734, ENSG00000262660, GDF15, RDX, BCAT1, CRYBB2P1, CCDC144NL, JTB, APIP, VCF2, ENSG00000223745, BCL6B, P2RY2, MALSU1,
AC096920.1, ENSG00000257355, ATXN2L, ELMO2, AP000350.5, MASP2, PLEKHM3, WDR70, AP001160.2, EIF2S1, NUDT16L1, COL6A4P1, ENSG00000267740, MTPN, TRAPPC6B, PHLPP1, TOB2, FBXW7, MNT, GANAB, AC106791.2, AL031432.3, RNVU1-2A, NAA20, KLHL27,
AC063962.1, HARS2, RPS2P32, BTBD19, HIP1, HMGCL, ENSG00000261349, PLAGL2, CDC20, AFP, TOB1-AS1, NVL, MISP3, WDHD1, AC005342.1, CCNP, PPIP5K2, CNOT11, STK17B, MSANTD2-AS1, DNAJC24, CEP170B, NPC1L1, ENSG00000236269, STAM2,
ZEB1, C9orf78, DARS1-AS1, ALKBH2, SMG9, ENSG00000281126, GAPVD1, R3HDM1, TRUB2, ENSG00000258404, HELZ2, ABRAXAS2, ENSG00000279257, PRDM11, RPL5, HOXA13, AC005828.4, BCL2L11, ENSG00000250634, RHNO1, CIDECP1, PPP4R3B, AL359915.1, NHLRC4, RABGGTA,
PUM1, STMN3, GTF2I, KIAA1191, PTCD1, AC073389.1, INPP5K, COMMD5, ENSG00000232879, ENSG00000223478, ZNRD2, SRD5A1, PIGV, AL356108.1, KIF18B, CDC14B, AC093627.3, PTCD3, FADS2, TSPAN1, XYLB, ATXN7L1, USHBP1, FAT1, COA3,
TYW1, DAB1, TRAF6, DNAJC27, TMED9, MCM3AP, HYKK, IFT70B, PIGG, SLC39A9, TRIM67, RGP1, LOC105372295, WDFY2, ENSG00000283549, PTCD2, CA5B, MUL1, ERI2, DIDO1, C1orf53, HEATR4, AC142472.1, SCRN2, RGS2,
NPHP4, RAC1, ZNF606, LRRC57, SAP130, SIRAL1, ABHD16A, MRFAP1L1, VAMP2, ANKRD11-AS2, AC073314.1, ENSG00000272762, HADHB, SNORA13, HDAC8, MIR5696, ENSG00000254692, COX7C, CENPC, MCM8-AS1, BIRC2, ITPR1, LINC02912, STX16-NPEPL1, APBA1,
FKTN-AS1, SHISA5, FXN, ZNF236-DT, PCNP, RBMS2, KCTD5, EPOR, ENSG00000272752, NCBP3, AC074032.1, LRP12, PBX1, AC090844.2, FN3KRP, ENSG00000205622, PPL, PRCP, DPH3, CLN8, FOXJ2, GALNT2, SFI1, MCAT, MBNL1,
MTMR14, ENSG00000224897, TTC33, DDX11-AS1, CLINT1, ALMS1, FCF1, CENPB, ACYP2, DDHD1-DT, SLC2A1-DT, ZNRF3, SLC25A44, HINT1, KDM4D, LIFR, C2CD4A, TBC1D22B, ACTR5, ACSS3, ZNF697, GATC, ENSG00000270761, CARD10, CPEB3,
IRGQ, MRPL40, ENTR1, ZNF286B, SDHD, NAGLU, FRG1CP, KLHDC1, ZZZ3, TRMT6, GTF2A1-AS1, HEYL, ZNF550, RNU7-1, CREB5, ENSG00000225640, PPME1, THRB, SNHG21, GDF9, NOL8, ARHGEF39, EMC8, MAP2K3, RNF207,
RIN1, BCL2L1, ST6GAL1, KMO, BAHCC1, DARS2, CCDC92B, TGFB3, PPP1CC, EHD1, XPO7, TMEM230, DYNLT1, EXOSC1, LINC00687, ALPK2, PSMD9, GARS1, KRTCAP2, SUMO1, MOSPD1, ARHGEF37, TM7SF2, BRSK2, CSNK1E,
MIR6790, ARMC9, FIGNL1, AC073508.3, ZNG1B, GABARAPL1, MRPL35, C10orf88, KAZALD1-DT, ENSG00000264070, FAM86FP, PXN, DNASE2, ELAC2, CEP164, GAS5, ZBTB10, LOC105370103, PDE8A, ODR4, DDAH2, DLL1, CDCA4, TBC1D19, HIC2,
CDC25C, ZNF195, FGFR1OP2, ZBED5-AS1, ENSG00000226900, ZNF639, AC004839.2, GFER, NEK10, TTC17, MIR4515, PCSK1, MED6, ENSG00000258704, SLC35B1, ENSG00000279593, RXYLT1, CPPED1, CTU1, TMTC3, LAMTOR2, TMEM131, NR2C2AP, SAV1, LOX,
ZFP30, SEMA4G, BFSP1, AL031123.2, LMAN1, RIOK3, DCAF13, DAPK2, RNU6-563P, BCO2, MAGOHB, HINFP, HAGHL, LANCL2, ZNF503, AC026785.3, ENSG00000230091, AL117332.1, PEX10, OSGIN1, AP000347.2, WDR5B-DT, CCT4, ZCCHC17, GABPA,
PTTG1, TRIM15, ESCO2, NHLRC2, VCF1, CCDC88A, TGS1, SURF4, LMBRD2, KCNC3, LINC01909, KIF14, BMP2K, PSME3IP1, MKNK2, RAB3D, PRRC2C, NELFA, DLG1-AS1, USP25, AC087392.5, EIF1B, AL118558.3, ABLIM1, PGAP1,
RSF1, CENPH, BTG3, ENSG00000250061, CDKN2B, TYSND1, ZDHHC18, ZNF624, CUEDC1, VIL1, MRRF, ASB1, AARS2, STX8, ELOVL5, DHX57, PSMA5, SLC39A4, CEACAM19, MANF, ZNF230-DT, RNY1, SNRPB2, HYPK, SUCLA2-AS1,
PTPN1, CCDC138, SKA3, EIF2B1, MRPL41, NADK2, ACAD8, MRPS6, LOC100422399, LARP4B, SYT7, CNGA1, DORIP1, ATG4A, PPIA, PPFIA4, ENSG00000257252, UNC79, DDX60L, INTS12, BRIX1, LTBR, AIG1, ANXA11, LINC01128
